GO term: protein secretion
Species: Pseudomonas aeruginosa PAO1
Database: Gene Ontology annotations
Description: The controlled release of proteins from a cell.
Identifier: GO:0009306
Parent terms: is a protein transport; is a secretion by cell; is a establishment of protein localization to extracellular region; is a protein localization to extracellular region
Child terms with annotated genes: protein secretion by the type II secretion system (43); protein secretion by the type I secretion system (2); protein secretion by the type III secretion system (33); protein secretion by the type VI secretion system (31); protein secretion by the type V secretion system (7)
Aspect: biological process
Evidence codes: IBA biological aspect of ancestor; IEA electronic annotation

Genes annotated directly (2):
- PA2542 (hypothetical protein): involved in, IEA; IBA
- PA2543 (hypothetical protein): involved in, IBA

Genes annotated directly: involved in, IEA (27):
pcrD xcpQ xcpX fliP secG pscQ flhB PA1692 PA2633 PA0682 pscJ secE PA0685 flhA pscR PA1700 aprE pilC xqhA PA1382 pilQ pscC pscU xcpS fliQ
PA1473 rcpA

Further genes annotated to more specific terms (103):
- PA0690 (hypothetical protein)
- PA1658 (hypothetical protein)
- stk1 (serine-threonine kinase Stk1)
- pscG (type III export protein PscG)
- plcN (non-hemolytic phospholipase C)
- PA1711 (hypothetical protein)
- PA1702 (hypothetical protein)
- lon (Lon protease)
- pscE (type III export protein PscE)
- fliI (flagellum-specific ATP synthase)
- PA0095 (hypothetical protein)
- PA0688 (alkaline phosphatase L)
- pcrH (regulatory protein PcrH)
- PA0092 (hypothetical protein)
- xcpY (type II secretion system protein L)
- PA5266 (hypothetical protein)
- PA0689 (hypothetical protein)
- PA1666 (hypothetical protein)
- PA1665 (hypothetical protein)
- PA1664 (hypothetical protein)
- cbpD (chitin-binding protein CbpD)
- popN (type III secretion outer membrane protein PopN)
- PA2676 (type II secretion system protein)
- PA1660 (hypothetical protein)
- lipC (lipase LipC)
- stp1 (serine/threonine phosphoprotein phosphatase Stp1)
- PA5134 (carboxyl-terminal protease)
- PA0681 (HxcT pseudopilin)
- pscF (type III export protein PscF)
- PA0692 (hypothetical protein)
- PA4540 (hypothetical protein)
- PA4624 (hypothetical protein)
- rbsC (ribose ABC transporter permease)
- typA (regulatory protein TypA)
- pcrV (type III secretion protein PcrV)
- pscK (type III export protein PscK)
- PA1669 (hypothetical protein)
- PA2373 (hypothetical protein)
- plcB (phospholipase C)
- PA5090 (hypothetical protein)
- PA0686 (type II secretion system protein HxcR)
- PA1667 (hypothetical protein)
- PA1668 (hypothetical protein)
- prpL
- lasB (elastase LasB)
- xcpV (type II secretion system protein I)
- PA0093 (hypothetical protein)
- PA0680 (HxcV pseudopilin)
- PA2675 (type II secretion system protein)
- xcpW (type II secretion system protein J)
- PA3294 (hypothetical protein)
- PA1656 (hypothetical protein)
- hasD (transporter HasD)
- PA0040 (hypothetical protein)
- PA2684 (hypothetical protein)
- PA1663 (transcriptional regulator)
- PA1661 (hypothetical protein)
- pscO (translocation protein in type III secretion)
- dnaK (molecular chaperone DnaK)
- xcpZ (type II secretion system protein M)
- PA3842 (chaperone)
- PA2463 (hypothetical protein)
- lasA (protease LasA)
- lipA (lactonizing lipase)
- PA0262 (hypothetical protein)
- xcpU (type II secretion system protein H)
- PA1659 (hypothetical protein)
- PA0099 (hypothetical protein)
- vgrG1a
- PA0572 (hypothetical protein)
- plpD (patatin-like protein)
- pscD (type III export protein PscD)
- PA1701 (hypothetical protein)
- PA1699 (hypothetical protein)
- PA1511 (hypothetical protein)
- PA0677 (HxcW pseudopilin)
- PA2939 (aminopeptidase)
- fimU (type 4 fimbrial biogenesis protein FimU)
- xcpP (type II secretion system protein N)
- PA2674 (type II secretion system protein)
- PA1662 (ClpA/B-type protease)
- pscL (type III secretion system protein)
- PA1697 (type III secretion system ATPase)
- pscB (type III export apparatus protein)
- pscH (type III export protein PscH)
- PA3486 (hypothetical protein)
- phoA (alkaline phosphatase)
- fimT (type 4 fimbrial biogenesis protein FimT)
- PA3140 (hypothetical protein)
- xcpT (type II secretion system protein G)
- PA0687 (type II secretion system protein)
- rsmA (carbon storage regulator)
- aprD (alkaline protease secretion ATP-binding protein AprD)
- xcpR (type II secretion system protein E)
- PA0683 (type II secretion system protein)
- pscP (translocation protein in type III secretion)
- plcH (hemolytic phospholipase C)
- PA1657 (hypothetical protein)
- pscI (type III export protein PscI)
- PA4857 (hypothetical protein)
- exsC (exoenzyme S synthesis protein ExsC)
- PA0678 (HxcU pseudopilin)
- PA2685 (hypothetical protein)
